Kinase: CDK6 (cyclin dependent kinase 6)
Species: Homo sapiens
Database: KEA3, PhosD.All library
Content: substrates predicted by PhosD

Predicted substrates (733):
ABCC1, ABCF1, ABI1, ABI2, ABI3BP, ABL1, ADAR, ADNP, AHR, AKAP8, AKT1, AKT2, ALK, ANAPC2, ANKFY1, ANKRD12, ANKRD28, AP1B1, AP2A1, AP2A2, AP2B1, AP3B1, AP3D1, APC, APC2,
APEX1, APPBP2, ARHGAP32, ARID1A, ARID1B, ARID2, ARID4A, ARID4B, ARMC6, ARMC8, ARNT, ARRB1, ARRB2, ASB10, ASB2, ASB4, ATF2, ATM, ATOH8, ATR, ATXN10, AURKA, AURKB, AXIN1, AXIN2,
AXL, BACH2, BARD1, BAZ1A, BAZ1B, BCAR1, BCL11A, BCL3, BDP1, BHLHA15, BMI1, BNC2, BOC, BRCA1, BRF1, BTBD1, BTBD2, BTBD9, CAMK1, CAMK1D, CAMK4, CAND1, CAND2, CASKIN1, CBL,
CBX1, CBX2, CBX4, CBX5, CBX8, CCNA1, CCNA2, CCNB1, CCNC, CCND1, CCND2, CCND3, CCNE1, CCNG1, CCNH, CCNT2, CD4, CDC16, CDC27, CDC5L, CDC6, CDK1, CDK14, CDK18, CDK2,
CDK20, CDK3, CDK4, CDK5, CDK5R1, CDK6, CDK7, CDK9, CDKL3, CDKN2A, CDKN2B, CDKN2C, CDKN2D, CDON, CFTR, CHD3, CHD4, CHD7, CHD8, CHEK1, CHEK2, CHTF18, CHUK, CIP2A, CKAP5,
CLPB, CLTC, CLTCL1, CNOT10, CNOT6, CNOT9, COP1, COPB1, COPB2, COPE, COPG1, COPS2, COPS3, COPS4, COPS5, COPS6, CPSF4, CSNK1A1, CSNK1A1L, CSNK1D, CSNK1E, CSNK2A1, CSNK2A2, CTCF, CTCFL,
CTDP1, CTNNB1, CTNNBL1, CTNND1, CTNND2, CTTN, CUL1, CUL2, CUL3, CUL4A, CUL4B, CUL5, CUX1, CWC22, DAXX, DCAF1, DCUN1D1, DGKZ, DHX15, DIDO1, DLG5, DMAP1, DNAAF4, DNAAF5, DNAJC13,
DNMT3B, DOCK4, DPF2, DTX3L, DVL1, DVL2, DVL3, DYRK1A, DYRK1B, DYRK2, DZIP1, E2F1, E2F2, E2F3, E2F4, E2F5, E2F7, EBF4, ECT2, EEA1, EGFR, EGR1, EIF2AK2, EIF2S1, EIF3A,
EIF3E, EIF3H, EIF3M, EIF4G1, EIF4G2, EIF5, EIF5A, ELF1, ELF4, ELK1, ELK3, ELMO2, ELOC, ENC1, EP400, EPAS1, EPHA2, EPM2A, ERBB2, ERG, EWSR1, EZH2, FANCL, FBXO42, FEM1B,
FER, FERD3L, FGD6, FGFR1, FHL1, FHL2, FLNA, FLNB, FLNC, FLT1, FMNL1, FMNL2, FN1, FOXD4L6, FOXH1, FOXI1, FOXO1, FOXO3, FOXO4, FRK, FRYL, FUS, FYCO1, FYN, GCN1,
GHR, GIT1, GLIS2, GLS, GPN1, GPS1, GRB2, GRK5, GSK3B, GTF3C3, GZF1, H1-1, H1-10, H1-2, HAND1, HAND2, HCFC1, HDAC6, HIC1, HIF1A, HIPK3, HIVEP2, HLA-B, HLCS, HLTF,
HMGB1, HNF1A, HOXA1, HOXA7, HOXB6, HOXB7, HOXD9, HSF1, HSF2, HSPBP1, HTT, ICAM1, ID4, IFI16, IFRD1, IGF1R, IGSF8, IKBKB, IKBKE, ILK, ING1, ING2, ING3, IPO5, IPO9,
IRF1, IRF3, IRF5, IRF8, ISL1, ITSN1, JADE1, JAK1, JUP, KANK1, KANK2, KAT5, KATNA1, KCMF1, KCND3, KCTD1, KCTD10, KCTD17, KCTD18, KCTD2, KCTD3, KCTD5, KCTD7, KDM1A, KDM2A,
KDM5A, KDM5B, KDR, KEAP1, KIR2DS1, KLF1, KLHL12, KLHL13, KLHL15, KLHL18, KLHL20, KLHL22, KLHL24, KLHL29, KLHL38, KLHL42, KLHL8, KLHL9, KMT2A, KMT2D, KPNA2, KPNA3, KPNB1, KSR2, LARP1,
LARP4, LASP1, LATS1, LATS2, LIG3, LIMA1, LIMCH1, LIMS1, LMO7, LMX1A, LRPPRC, LRRK1, LRRK2, LRSAM1, LYL1, LZTR1, MAGEA11, MALT1, MAP3K11, MAP3K14, MAP3K2, MAP3K3, MAP3K5, MAP3K7, MAP3K8,
MAP4K4, MAPK1, MAPK14, MAPK3, MAPK6, MAPK8, MAPK9, MAPKAPK2, MAPKAPK3, MATR3, MAX, MCM2, MCM4, MCM5, MCM7, MCPH1, MDC1, MDM4, MEIS1, MEIS2, MET, MID1, MIDEAS, MITF, MKRN3,
MLLT10, MMS19, MNAT1, MNDA, MOS, MPP1, MSC, MSL3, MST1R, MTOR, MYBBP1A, MYC, MYCN, MYF6, MYH9, MYO1E, MYO1F, MYO7A, MYOD1, MYOG, MZF1, NAPA, NBN, NCAPG, NCBP1,
NCOA2, NCOR1, NEBL, NEDD9, NEK2, NFATC3, NFKB1, NFKB2, NFKBIA, NHLRC1, NIPBL, NLK, NOTCH1, NPM1, NPM3, NSD2, NTPCR, NUFIP1, NUP153, ORC1, ORC4, OSBPL1A, OTUB1, OTUD4, PA2G4,
PARP1, PARP12, PASK, PAX2, PAX5, PAX6, PAX8, PBX1, PBX2, PBX3, PDS5A, PDX1, PECAM1, PHF10, PHKG2, PHYHIP, PIAS4, PIGR, PIK3R1, PKP2, PKP3, PLCG1, PLK1, PML, POGZ,
POT1, POU2F1, PPID, PPP1R10, PPP1R12A, PPP1R12B, PPP1R13L, PPP2R1A, PRDM2, PRKAA1, PRKACA, PRKCA, PRKCB, PRKCI, PRKCZ, PRKDC, PRKN, PRMT2, PROP1, PRPF19, PRPF6, PRPF8, PSMC1, PSMC2, PSMC4,
PSMC5, PSMC6, PSMD1, PSMD10, PSMD11, PSMD12, PSMD2, PSTPIP1, PTK2, PTK7, PTPRB, PTPRF, PTPRG, PTPRJ, PTPRK, PTPRM, PTPRO, PTPRU, PTPRZ1, PXN, PYGO1, RABEPK, RAD51, RAF1, RAI14,
RANBP2, RANBP6, RB1, RBAK, RBL1, RBL2, RBM10, RBM26, RBM27, RBX1, RCHY1, RCOR1, RELA, RELB, REST, RFC1, RFC2, RFC3, RFC4, RFC5, RFWD3, RFX3, RHOBTB1, RIF1, RING1,
RIOK3, RIPK3, RNF138, RNF14, RNF2, RNF40, RPA1, RPA2, RPA3, RPA4, RPAP3, RPH3AL, RPL8, RPS11, RPS28, RRP12, RSF1, RUFY1, RUNX1, RUNX2, RUNX3, RUVBL1, RUVBL2, RYK, SALL1,
SATB1, SCX, SF3A3, SF3B1, SGK1, SH3KBP1, SHKBP1, SIM2, SKP1, SMARCA1, SMARCA5, SMARCAD1, SMARCC1, SMARCC2, SMARCD1, SMARCD2, SMARCD3, SMG1, SMPD3, SMYD2, SNAI2, SNRNP200, SORBS1, SORL1, SP1,
SP3, SPI1, SPTAN1, SQSTM1, SRBD1, SRC, SREBF2, SRGAP3, SRPK1, SSBP1, STAT2, STAT3, STK11, STK38, STK39, STK40, STUB1, SUV39H1, SYMPK, TAB2, TAF15, TAF3, TAL1, TBK1, TBP,
TCF12, TCF21, TCF3, TCF4, TERF1, TERF2IP, TES, TEX10, TFAP4, TFDP1, TFDP2, TGFBR1, TGFBR2, TGM2, TJP2, TNFAIP3, TNIK, TNRC6A, TNRC6B, TNRC6C, TOLLIP, TOPORS, TOR4A, TP53, TP53BP1,
TP63, TP73, TRAF2, TRAF6, TRIB3, TRIM21, TRIM26, TRIM27, TRIM28, TRIM33, TRIM46, TRIM55, TRIP10, TRIP12, TRIP6, TRRAP, TSG101, TTC27, TTI1, TTI2, TWIST1, UBE2B, UBE2D1, UBE2D2, UBE2D3,
UBE2D4, UBE2E1, UBE2E2, UBE2E3, UBE2I, UBE2L3, UBE2M, UBE2N, UBE2O, UBE2Q1, UBE2S, UBE2V1, UHRF1, UHRF2, UNC119, UNC5C, USF1, USF2, USP49, USP9X, VAV1, VAV3, VCAM1, VCP, WAPL,
WNK1, XIAP, XPO1, XPO5, XRCC1, YBX1, YBX3, YY1, ZBTB16, ZBTB3, ZBTB33, ZBTB7A, ZDHHC17, ZEB1, ZEB2, ZFR, ZFYVE9, ZHX1, ZHX2, ZHX3, ZMAT2, ZMYND11, ZNF101, ZNF174, ZNF24,
ZNF335, ZNF33B, ZNF384, ZNF638, ZNF668, ZNF823, ZYG11B, ZYX
